CEBPB
Homo sapiens, miEAA, miRTarBase mature

microRNAs (51):
- hsa-miR-548t-5p
- hsa-miR-372-5p
- hsa-miR-4688
- hsa-miR-423-5p
- hsa-miR-21-5p
- hsa-miR-4306
- hsa-miR-6129
- hsa-miR-513c-5p
- hsa-miR-6127
- hsa-miR-191-5p
- hsa-miR-6720-3p
- hsa-miR-5703
- hsa-miR-155-5p
- hsa-miR-4254
- hsa-miR-374a-5p
- hsa-miR-6130
- hsa-miR-3613-3p
- hsa-miR-548az-5p
- hsa-miR-371a-5p
- hsa-miR-382-3p
- hsa-miR-4255
- hsa-miR-514b-5p
- hsa-miR-486-3p
- hsa-let-7c-5p
- hsa-miR-616-5p
- hsa-miR-6743-5p
- hsa-miR-663a
- hsa-miR-4434
- hsa-miR-374a-3p
- hsa-miR-3184-5p
- hsa-miR-4644
- hsa-miR-4516
- hsa-miR-548n
- hsa-miR-371b-5p
- hsa-miR-6873-5p
- hsa-miR-421
- hsa-miR-4677-5p
- hsa-miR-5192
- hsa-miR-4477a
- hsa-miR-4510
- hsa-miR-6878-5p
- hsa-miR-185-5p
- hsa-miR-34a-5p
- hsa-miR-6760-5p
- hsa-miR-3116
- hsa-miR-2116-5p
- hsa-miR-561-3p
- hsa-miR-373-5p
- hsa-miR-6133
- hsa-miR-22-5p
- hsa-miR-2467-3p
